Organism: Homo sapiens
Source: DSigDB
Evidence: text mining of abstracts

Genes named with it (1):
- ACE (angiotensin I converting enzyme): PMID 23672098, 21915959, 21266266, 24424110, 22669697, 22813366

Compound: methyldopa
